# phospholipid dephosphorylation

Organism: Escherichia coli K-12
Source: Gene Ontology annotations
Aspect: biological process
Evidence codes: IDA direct assay; IMP mutant phenotype

The process of removing one or more phosphate groups from a phosphorylated lipid, any member of a group of substances soluble in lipid solvents but only sparingly soluble in aqueous solvents.

Genes annotated directly (1):
- pgpA (phosphatidylglycerophosphatase A): involved in, IMP PMID:21148555; IDA PMID:2846510

Further genes annotated to more specific terms (2):
- cysQ (3'(2'),5'-bisphosphate nucleotidase)
- suhB (Nus factor SuhB)

Identifier: GO:0046839
Parent terms: is a dephosphorylation; is a lipid modification
Child terms with annotated genes: phosphatidylinositol dephosphorylation (2)
